encephalitis
Saccharomyces cerevisiae S288C, Alliance of Genome Resources disease annotations

A brain disease that is characterized as an acute inflammation of the brain with flu-like symptoms.

Identifier: DOID:9588
Synonyms: brain inflammation; Rasmussen's Syndrome; Rasmussen encephalitis; Rasmussen syndrome
Parent terms: is a Inflammation; is a brain disease
Child terms with annotated genes: Infectious Encephalitis (2)
Evidence codes: IEA electronic annotation; ISS sequence or structural similarity

Associated genes (2):
- CAK1 (cyclin-dependent protein kinase-activating kinase CAK1): implicated, ISS based on TBK1 (Hsa) PMID:28542158
- YHB1 (flavohemoglobin): marker via orthology, IEA based on Ngb (Rno)

Further genes annotated to more specific terms (2):
- RFC1 (replication factor C subunit 1)
- VPS30 (beclin 1)
